GO term: calcium ion export across plasma membrane
Species: Homo sapiens
Database: Gene Ontology annotations
Description: The directed movement of calcium ions from inside of a cell, across the plasma membrane and into the extracellular region.
Identifier: GO:1990034
Synonyms: calcium ion efflux from cell; calcium ion export from cell
Parent terms: is a calcium ion transmembrane transport; is a export across plasma membrane
Aspect: biological process
Evidence codes: IBA biological aspect of ancestor; IDA direct assay; IEA electronic annotation; IMP mutant phenotype; ISS sequence or structural similarity

Genes annotated directly (7):
- SLC8A2 (solute carrier family 8 member A2): involved in, ISS (occurs in CA1 field of hippocampus; part of response to ischemia; occurs in hippocampal neuron; part of neuron cellular homeostasis); IBA; IEA
- ATP2B1 (ATPase plasma membrane Ca2+ transporting 1): involved in, IDA (part of regulation of cytosolic calcium ion concentration) PMID:18029012
- SLC8A3 (solute carrier family 8 member A3): involved in, IBA; IEA
- SLC35G1 (solute carrier family 35 member G1): involved in, IMP PMID:22084111; IBA
- SLC8A1 (solute carrier family 8 member A1): involved in, IBA
- SLC24A4 (solute carrier family 24 member 4): involved in, ISS (occurs in brain; part of negative regulation of calcium-mediated signaling); IEA
- ATP2B3 (ATPase plasma membrane Ca2+ transporting 3): involved in, IDA (part of regulation of cytosolic calcium ion concentration) PMID:18029012; IDA PMID:22912398; IDA PMID:25953895
